Gene set: PMC4904359-12915 2016 267 MOESM12 ESM.xlsx-DPRX DOWN-All Significantly Up Regulated Genes Determined By DESeq2 Fold Change Greater Than 1 25 Going Down From An FPKM Of At Least 2
Species: Homo sapiens
Database: Enrichr library Rummagene signatures
Study: PMC4904359
Set type: gene sets mined from supplementary tables of open-access papers
Resource: https://rummagene.com/

Labelled up (31):
- CHD2 (chromodomain helicase DNA binding protein 2)
- SKIL (SKI like proto-oncogene)
- LSMEM1 (leucine rich single-pass membrane protein 1)
- ARRDC3 (arrestin domain containing 3)
- PCF11 (PCF11 cleavage and polyadenylation factor subunit)
- ZNF124 (zinc finger protein 124)
- KLF4 (KLF transcription factor 4)
- PTGS2 (prostaglandin-endoperoxide synthase 2)
- CYP1B1 (cytochrome P450 family 1 subfamily B member 1)
- ZNF670 (zinc finger protein 670)
- ZC3HAV1 (zinc finger CCCH-type containing, antiviral 1)
- DEPDC7 (DEP domain containing 7)
- FGF2 (fibroblast growth factor 2)
- SERPINE2 (serpin family E member 2)
- ATF3 (activating transcription factor 3)
- COL15A1 (collagen type XV alpha 1 chain)
- SH2D5 (SH2 domain containing 5)
- RBBP6 (RB binding protein 6, ubiquitin ligase)
- ZNF136 (zinc finger protein 136)
- SPON1 (spondin 1)
- PATL2 (PAT1 homolog 2)
- CRYM (crystallin mu)
- ALPK2 (alpha kinase 2)
- CCNL1 (cyclin L1)
- CD79A (CD79a molecule)
- KLF10 (KLF transcription factor 10)
- RSRC2 (arginine and serine rich coiled-coil 2)
- CTH (cystathionine gamma-lyase)
- IFIT2 (interferon induced protein with tetratricopeptide repeats 2)
- FILIP1L (filamin A interacting protein 1 like)
- BIRC3 (baculoviral IAP repeat containing 3)
